HOXA3 (homeobox A3)
Homo sapiens, ChEA3, GTEx co-expression library

Content: the 300 genes whose expression follows the factor's most closely across GTEx samples

Co-expressed genes (300):
HOXA2, HOXA4, HOXB3, TGFB1I1, HOXB4, MRGPRF, TEAD3, HOXB2, SMTN, PDE5A, RBPMS, MARVELD1, MYL6, KCNMB1, KANK2, LMOD1, LPP, PPP1R12A, GPC4, PDLIM7, CALD1, PDZRN3, TTC23, RRAS, WWTR1,
FOXP1, ARHGAP10, DHX35, ILK, ANTXR2, MYLK, MRGPRF-AS1, SETD1B, CAVIN1, ADH5, UNC45A, KCNQ4, SOD3, PARVA, VCL, ACTN1, SORBS1, LIMS2, TLN1, MSRB3, MYO1C, STON1, TNRC18, BMPR1A, FGL2,
TMEM109, PGM5, BTC, PPP1CB, SYNM, SRF, CCDC102A, MYH11, FOXF2, ATL3, FERMT2, SPEG, EML1, FBXL12, MYL9, ANO6, CNN1, ITGA1, CSPG4, SELENOM, OSBPL5, COL4A5, MYOCD, EHBP1L1, SYDE1,
HOTAIRM1, PALLD, CPXM2, ESYT2, DPYSL3, SEPTIN10, HMG20B, NRP2, C1QTNF7, NET1, DIAPH2, LZTS2, TPM2, PCSK7, FOXF1, FOXP2, HEPH, YAP1, EHD2, LINC00857, PKD2, ABL1, TES, FLNA, OSR1,
PPP1R12B, PCDH7, WDR1, EOGT, TCF7L1, METTL24, FENDRR, CHMP3, IRAG1, CRTAP, COL4A6, ANKS1A, SCMH1, MOB2, SNX9, KCTD10, SNX33, SMOC2, HSPG2, JPH2, RAP1A, CSRP1, TSPAN2, KCNMA1, DORIP1,
AOC3, MBNL1, LDLRAD2, SMARCE1, COL4A2, COPZ2, MAMDC2, SYNPO2, CORO1C, SLMAP, ADAMTSL3, TNFSF12, BOC, NKX6-1, KIF7, MEIS1, HOXA-AS3, PRUNE2, LRRFIP1, EMILIN1, SVIL, TRIOBP, DCHS1, ALDH1B1, HOXA6,
ZNF503, ANGPTL1, ADAM33, SEMA3A, EIPR1, KLHL42, ADAMTSL4, NSMCE4A, HS1BP3, RTL8B, HMCN1, RSPO3, CNTNAP3B, TOR1AIP1, FHL1, RAB34, DNAJC13, GNG12, S1PR3, DVL3, TPCN2, HOXB5, ZNF219, TNS1, ATP2B4,
SETBP1, NTN1, CACNA1H, ADARB1, FAM169A, PDLIM4, ATF7, SLC29A1, FBXL22, MANBAL, MBNL1-AS1, RSU1, ZNF703, TRIP10, BAG2, ACTA2-AS1, MAF1, ZNF343, ATL2, SIX5, PTGIS, KIAA0319L, YWHAE, ROR2, ACTN4,
LINC01695, RAB39B, TPSG1, SEMA3E, REM1, AAR2, SPOP, COL6A2, PDZRN4, BMP3, MTMR11, MLST8, ANO1, PGM5P4-AS1, CTF1, COL8A2, DENND2B, TMEM43, SLC12A4, ADAMTS9-AS2, EVC2, PRICKLE2, ARHGEF25, SNU13, MAFK,
PGBD5, ABCC1, AFAP1, FILIP1L, CC2D2A, KITLG, ABHD10, ATF4, NBL1, TWSG1, CALCOCO1, CCDC107, BEX2, GULP1, DMPK, CZIB, MYADM, DIXDC1, NR1H2, HOXB6, RYK, LAMA4, PPP1R14A, BTBD7, CD151,
ADAMTS9-AS1, RTL3, DAPK3, TACR2, RAB23, ESYT1, PIAS3, TMEM200B, GPR19, ACTG2, RNFT2, HAND2, BMP4, PRKCZ, KCTD9, NIBAN1, DEFB124, NPR1, TBC1D1, C1QTNF2, HPRT1, DCP1B, CPT1A, TACC1, PIEZO1,
SSC5D, ADAMTSL1, SYDE2, ABAT, TRAF5, LAMA5, UBE2O, AMOTL1, MFAP4, SOS1, ROCK1, SH3D19, PARD3B, PHETA2, DSTN, ITGA7, IL13RA1, PANX2, CRTC3, TUBB6, GTF2A1L, ERVFRD-1, ARHGAP1, SPSB1, NECAP1
